ZNF471 (Homo sapiens): relations recorded in curated interaction databases

ZNF471 interacts with BANP (IntAct/BioGRID) [PMID 25416956, 26871637, 31515488]; CARD14 (BioGRID) [PMID 25416956]; COG7 (BioGRID) [PMID 25416956, 26871637]; EPHA1 (IntAct/BioGRID) [PMID 35384245]; GOLGA8EP (BioGRID) [PMID 25416956]; GOLGA8F (BioGRID) [PMID 25416956]; HAUS1 (BioGRID) [PMID 25416956]; HNF4A (IntAct/BioGRID) [PMID 35140242]; IGF1R (IntAct/BioGRID) [PMID 35384245]; MIS18A (IntAct/BioGRID) [PMID 25416956, 32814053]; PHF20L1 (BioGRID) [PMID 25416956]; TRIM28 (BioGRID) [PMID 29610526].